Organism: Mus musculus
Source: Gene Ontology annotations
Aspect: biological process
Evidence codes: IDA direct assay; IMP mutant phenotype; ISO sequence orthology; ISS sequence or structural similarity

Genes annotated directly (10):
- Ptprz1 (protein tyrosine phosphatase receptor type Z, polypeptide 1): involved in, IMP PMID:16513268; ISS; ISO
- Ptprf (protein tyrosine phosphatase receptor type F): involved in, ISS; ISO
- Ptpn1 (protein tyrosine phosphatase, non-receptor type 1): involved in, IMP PMID:14966296; ISS; ISO
- Dusp1 (dual specificity phosphatase 1): involved in, IMP PMID:8221888; IMP PMID:8355678
- Ubash3b (ubiquitin associated and SH3 domain containing, B): acts upstream of or within, IMP (occurs in platelet; has input Syk) PMID:20585042; IDA (has input PR:000049793) PMID:27609517
- Ptpn12 (protein tyrosine phosphatase, non-receptor type 12): involved in, ISS; ISO
- Tns2 (tensin 2): involved in, ISS; ISO
- Ptpn2 (protein tyrosine phosphatase, non-receptor type 2): involved in, IMP PMID:14966296; ISO
- Ptpn9 (protein tyrosine phosphatase, non-receptor type 9): acts upstream of or within, ISO PMID:27655914
- Ptprs (protein tyrosine phosphatase receptor type S): acts upstream of or within, IMP PMID:24385580 | involved in, IDA PMID:7529177

Genes annotated directly: involved in, ISO (12):
Dusp3, Dusp21, Ptpn6, Ptpn5, Dusp18, Dusp6, Dusp5, Ptpn13, Ptpn11, Epm2a, Ptprj, Dusp7

Further genes annotated to more specific terms (1):
- Acp4 (acid phosphatase 4)

GO term: peptidyl-tyrosine dephosphorylation
The removal of phosphoric residues from peptidyl-O-phospho-tyrosine to form peptidyl-tyrosine.
Identifier: GO:0035335
Parent terms: is a protein dephosphorylation
Child terms with annotated genes: peptidyl-tyrosine dephosphorylation involved in inactivation of protein kinase activity (2)
